Organism: Homo sapiens
Source: ChEA3 tissue library, urinary
Content: genes co-expressed with the factor in samples of this tissue

Co-expressed genes (300):
MPDZ, NFIA, RP11-737O24.3, BNC2, MBNL1, JAK2, ZEB2, SGCD, TMOD2, SYNPO2, PREX2, PLN, DMD, TCF4, HCFC2, CREBRF, ZEB1, RBMS3, SPARCL1, HERC1, EPHA3, RP11-415D17.1, MBNL2, ITGA1, PPP1R12B,
DOCK10, LPP, UTRN, SORBS1, PPP1R12A, KCTD12, ITPR2, ZNF106, BRD10, CDC42BPA, RALGAPA1, SNTB2, EBF1, MYOM1, RUNX1T1, BMP2K, WDR7, SMARCA2, RORA, ASPN, ZNF407, DCLK1, ATXN1, PLXNC1, SOX5,
CYBRD1, MYO9A, TTN, SLMAP, MYLK, SYNE1, COL14A1, MEF2C, ABCA8, LRCH1, NBEA, MEOX2, CCSER2, ECM2, RAPGEF5, FCGR2C, SCN7A, PHACTR2, FHL5, PDE4D, TRPC6, PLXDC2, OR52B5P, SH3D19, RP11-280O24.3,
CMAHP, YPEL2, GUCY1A2, LSM1P1, MKLN1, ITPR1, PTPRB, CPED1, ATL3, DMXL1, RPL12P24, PURA, PIK3CA, ABI3BP, ANGPTL1, AKAP6, OGN, CHD9, PDLIM3, RP11-712B9.6, GVINP1, ABCA10, CCDC141, NCOA1, PI15,
MFAP5, RP11-795J1.2, NHSL2, RPS20P20, PIK3CG, RESF1, DDR2, CCDC102B, PTGDR, EIF1P1, PDE3A, PZP, HACD4, GAB1, GLIS3, SETX, ROCK2, UBR1, ENTPD1, SOS2, DPYD, PLSCR4, ZMYND11, PDE5A, RBBP8P1,
MSRB3, HOOK3, TRAJ12, FCHSD2, MYOCD, TRAJ31, SORBS2, ARHGAP26, RUFY3, MRC1, TNRC6B, KALRN, ZDHHC21, IGF1, IRAG1, BMPR2, RP4-673D20.5, FGD4, RP11-176H8.1, DOCK2, APBB2, FNIP1, TRIP11, CNTLN, KDM4C,
GOLGA5P1, TACC1, GAB3, LRRK2, FAT4, RFX3, PCM1, NFIX, IGIP, PRUNE2, NIBAN1, DOCK4, TNS1, DDX10P1, PRRX1, DPYSL2, TXLNB, EPS15, B3GALT2, JMJD1C, FNDC1, TBCEL, RPS17P13, PCMTD1, PKHD1L1,
ELMO1, FAM13C, DENND4A, TRAJ10, MEF2A, WDFY3, CALCRL, RP11-16E23.4, RP11-693N9.2, RP11-690D19.4, CYBB, TRAJ17, DOCK11, ARRDC3, CMKLR1, ERBIN, CTB-56J15.1, ABCD2, FILIP1, RAB30, RPS29P22, GIMAP8, SNX13, PRKCE, WASHC4,
NEB, UBR3, PIK3C2A, VMP1, CPEB4, RALGAPA1P1, CHIC1, PLD1, PDS5B, VPS13C, BICRAL, CCDC186, RP11-106E7.1, ARHGAP5, RP11-484D2.3, ZNF148, TTC39B, TOGARAM1, GPR174, TLR4, TRAJ30, WWP1, FLI1, CYCSP38, CASQ2,
LHFPL6, FHIP2A, TEK, ARHGAP31, ERCC6L2, GNAQ, CLOCK, RP11-2A1.1, TRAJ22, ASH1L, BLTP1, SCAPER, RPL36AP33, ZBTB20, GIT2, CALHM5, RYR2, AC003080.4, SHROOM4, SHOC2, IGSF10, FER, RP11-648L3.1, MBD5, WNK1,
CPEB3, LDLRAD4, MICU3, COL15A1, ARL5AP2, RNF38, CDC37L1, RGL1, TATDN1P1, ATXN7L1, ARHGAP21, ZCCHC2, LPAR6, OMD, POGLUT2P1, KMT2C, NIPBL, SPTBN1, PCDHGB9P, ANKRD44, DMXL2, TNXB, TUBAP4, NANOGP5, FLRT2,
SMYD1, GIMAP2, RASSF2, TRIP12, OR52H1, GASK1B, PIAS1, LAMA4, MMP16, LRRN3, ZNF236, MCTP1, TRPM7, TBC1D19, GAS7, ZNF25, SNRK, DNAJC13, ST6GALNAC5, HDAC4, RP3-509L4.3, HECW2, DENND4C, ARHGAP15, THEMIS

Transcription factor: NFIB (nuclear factor I B)
